MAP3K10
Homo sapiens, Harmonizome dataset Pathway Commons Protein-Protein Interactions

mitogen-activated protein kinase kinase kinase 10. The protein encoded by this gene is a member of the serine/threonine kinase family. This kinase has been shown to activate MAPK8/JNK and MKK4/SEK1, and this kinase itself can be phoshorylated, and thus activated by JNK kinases. This kinase functions preferentially on the JNK signaling pathway, and is reported to be involved in nerve growth factor (NGF) induced neuronal apoptosis. [provided by RefSeq, Jul 2008] (NCBI Entrez Gene Database, 4294)

Link: http://www.ncbi.nlm.nih.gov/gene/4294
Set type: interacting protein
Association: protein-protein associations from low-throughput or high-throughput protein-protein interaction data
Measurement: association by data aggregation

Genes (46):
ABL2, CDC42, CEACAM1, CLTC, CNKSR1, COPS2, DLG4, DNM1, DNM1L, DYRK2, GARS1, GRIK1, GRIK2, GRIK3, GRIK4, GRIK5, GRIN1, GRIN2A, GRIN2B, GRIN2C, GRIN2D, GRIN3A, HGS, HPCA, HTT,
KIF17, KIF3A, KIF3B, KIFAP3, MAP2K3, MAP2K4, MAP2K6, MAP2K7, MAPK1, MAPK14, MAPK8IP1, MAPK8IP2, MAPK9, NEUROD1, PHB1, RAC1, RACGAP1, SH3RF1, TCF3, TUBB, YWHAE
